microRNA set: positive regulation of response to DNA damage stimulus
Species: Homo sapiens
Database: miEAA, miRPathDB GO Biological process mature

microRNAs (20):
- hsa-let-7g-3p
- hsa-miR-106a-5p
- hsa-miR-125b-5p
- hsa-miR-126-3p
- hsa-miR-133a-5p
- hsa-miR-133b
- hsa-miR-135a-5p
- hsa-miR-138-5p
- hsa-miR-149-5p
- hsa-miR-181a-5p
- hsa-miR-181b-5p
- hsa-miR-181d-5p
- hsa-miR-194-5p
- hsa-miR-21-5p
- hsa-miR-221-3p
- hsa-miR-223-3p
- hsa-miR-34a-5p
- hsa-miR-374c-3p
- hsa-miR-4727-3p
- hsa-miR-490-5p
